GO term: heparan sulfate N-deacetylase activity
Species: Mus musculus
Database: Gene Ontology annotations
Description: Catalysis of the reaction: H2O + [heparan sulfate]-N-acetyl-alpha-D-glucosamine = acetate + H+ + [heparan sulfate]-alpha-D-glucosamine.
Identifier: GO:0102140
Parent terms: is a deacetylase activity; is a carboxylic ester hydrolase activity
Aspect: molecular function
Evidence codes: IDA direct assay; IEA electronic annotation; ISO sequence orthology; ISS sequence or structural similarity

Genes annotated directly (3):
- Ndst2 (N-deacetylase/N-sulfotransferase (heparan glucosaminyl) 2): enables, IDA PMID:10758005; IDA PMID:12634318; IEA; ISO
- Ndst3 (N-deacetylase/N-sulfotransferase (heparan glucosaminyl) 3): enables, ISO
- Ndst1 (N-deacetylase/N-sulfotransferase (heparan glucosaminyl) 1): enables, IDA PMID:10758005; IDA PMID:12634318; ISS; ISO; 1 more
